Organism: Homo sapiens
Source: Harmonizome dataset KEA Substrates of Kinases
Set type: kinase
Association: substrate-kinase associations from low-throughput or high-throughput phosphoproteomics data
Measurement: association by data aggregation

Genes (3):
PRH1 PRH2 PRNP

Gene set: MAP4K2
mitogen-activated protein kinase kinase kinase kinase 2. The protein encoded by this gene is a member of the serine/threonine protein kinase family. Although this kinase is found in many tissues, its expression in lymphoid follicles is restricted to the cells of germinal centre, where it may participate in B-cell differentiation. This kinase can be activated by TNF-alpha, and has been shown to specifically activate MAP kinases. This kinase is also found to interact with TNF receptor-associated factor 2 (TRAF2), which is involved in the activation of MAP3K1/MEKK1. Alternative splicing results in multiple transcript variants. [provided by RefSeq, Apr 2015] (NCBI Entrez Gene Database, 5871)
Link: http://www.ncbi.nlm.nih.gov/gene/5871
